# adenylate cyclase activator activity

Organism: Candida albicans SC5314
Source: Gene Ontology annotations
Aspect: molecular function
Evidence codes: IEA electronic annotation

Binds to and increases the activity of adenylate cyclase.

Genes annotated directly (1):
- GPA2 (guanine nucleotide-binding protein subunit alpha): enables, IEA

Identifier: GO:0010856
Parent terms: is a cyclase activator activity; is a adenylate cyclase regulator activity
